ETV2 (ETS variant transcription factor 2) (part 2 of 2)
Homo sapiens, TFLink, small- and large-scale evidence

Targets, continued:
ECSIT, PROB1, GFPT2, MMP24OS, ATP5PD, TNFRSF11A, MARCHF2, MOCS1, USP20, PRRT2, ZNF579, HDLBP, EBF2, PDS5B, C8orf33, RAB3B, CFD, DGAT1, PGAP2, PRPF31, ATAD3A, SLC1A5, SELENOM, TMEM165, LMAN1L,
SLC25A44, CTDSP2, PDCD6IP, CD22, KCNQ4, ZNF548, C1orf105, TCAF1, PVALB, DOLK, TFAP2A, UBN1, ZC3H10, ZCCHC2, RBBP7, UPRT, NPTX1, ABHD2, ANTKMT, CTSZ, GOLT1A, HECTD4, ARMH4, MYBL2, TENT2,
MORF4L1, MTG1, VRK3, ENPP3, PGRMC2, SEH1L, PHF7, COG3, BPHL, ZBTB26, SPTAN1, NR2F2, RNF149, TMEM170A, ZSCAN1, CFAP206, RBBP8, ERGIC1, SEMA4B, UNKL, DNM2, NSUN2, ARHGEF18, MTA2, NDUFA12,
DENND5B, NSUN5, OLFM1, C19orf47, SPNS1, C2orf42, SLC11A2, BORCS5, FOXD1, CCDC138, TUBA1B, PKD1L2, TDP1, NME6, DKC1, VPS52, DBP, PTPRCAP, SPINK4, DIP2A, C20orf141, SETD9, FGD4, CCS, SLC39A10,
PRKCE, TGFBRAP1, MRM3, ZNF276, BRD3, CASP9, SYS1, TRABD, RPLP2, NPC1L1, PRKCZ, ABCC11, VSIG2, PREX1, ECI1, FAM171A1, RFXANK, ROGDI, SPG7, RGS10, ALYREF, RRAD, ACBD4, ABHD17C, TSPAN4,
WDHD1, KLHL24, TCF7L1, ZNF638, PIP5K1A, SEL1L2, FZR1, EML2, RASGEF1A, SH3BP2, LRRC1, NRXN1, DDX5, GALK1, ABI1, NKIRAS1, ABCF2, ABT1, ITCH, TMEM268, E2F7, GPSM2, AGPAT3, TMEM14B, CPQ,
ADCK5, ZNF652, NUMA1, ZNF800, RPRD2, AKAP3, TRMT44, SAMTOR, ABCA5, FBXL19, CPNE2, NSUN6, GALNTL6, IDI1, TOMM20, BTRC, OSBPL1A, TAF2, TARBP2, WEE1, NAIF1, ZNF260, RNF208, DHX40, C14orf132,
VPS13A, INTS2, BAHCC1, UHRF1, PRMT5, PRMT6, ISLR2, INPP5D, COX17, ZDHHC18, ESPN, BMP8A, PMM2, FBXL5, KIF26A, CAPN5, CCNE1, FADS1, RTL6, MORF4L2, PXYLP1, MAPKAP1, TRMT1L, RAB31, EIF4E2,
KIF23, PLD3, SYNPO2L, PITX1, CC2D1B, BCAM, KLHL12, BLOC1S4, POC5, STK11, GOLGA7B, PELI2, SAT2, SMAD6, TRIM65, SLC35E3, ZNF761, GATA3, BTG1, AEN, WWC2, TMEM203, MCM5, TOM1L2, CFAP418,
BRSK1, RIPK4, STOML1, GPSM1, TATDN3, HDAC7, SUPT5H, ASPG, CIPC, NOLC1, RUSC1, CDC50A, VWA2, ACO1, DECR1, AQP5, DCAF10, TPSG1, FBLN1, ANKS3, TTC23L, TMEM266, NFATC2, CAD, SNX11,
PCDH12, SCOC, DNER, ASXL1, VPS33B, EDEM3, SPOCD1, SOX12, TC2N, TLCD3B, ASTL, EVPL, HDAC10, AQP3, SMIM12, ZNF570, RAP1B, EEIG1, CCDC150, RALY, ALKBH2, RXRB, IQCH, ACADS, TRAFD1,
HSD17B14, PPFIA4, CCSER2, SLU7, FBRSL1, TRRAP, DCAF8, FRMD6, SHTN1, GCC2, CNOT12, PML, MTHFSD, NCF2, G6PD, RMI1, DNA2, WDR81, GXYLT1, BBS10, CANX, BUB1, MRPL4, CLDN5, CTU1,
DAAM1, BCL2L13, WASHC2C, DPP3, AGAP1, TBC1D5, CAMK2D, CLNK, CUX1, BLVRB, LCN12, FOXM1, SQSTM1, GIT2, RABGAP1, ATXN7, MAN2A1, GAD2, UBB, NAALADL2, HYKK, EPB41L4A, RPL18A, USP48, FANCC,
CDH11, TNFSF10, ANKRD24, PPARA, PCCB, CTSL, ZNF329, UBFD1, F2, DDB1, FAM178B, BIRC5, PER3, PIP4K2C, ZNF460, TGIF1, DNAJC17, MDM2, GRPEL2, CCNG1, MYO19, ZC3HAV1, OAZ1, ID1, ATP6V0A4,
CSNK2B, ARK2N, SNX29, HPN, NOTCH2NLA, KIAA1191, LAS1L, PFDN2, SMAD9, BASP1, ZNF19, CT62, TRAM1, CHDH, FGF1, GFY, ALKBH3, INPP5F, PMF1, MIIP, MRPS14, SLC2A1, GLRX5, DIDO1, ENPP5,
HMGN3, MRPS34, ERCC5, SRPRA, SKIC3, ZNF829, DSTYK, JUNB, SEMA6B, TOM1, TK2, OSGIN2, DNAJC25-GNG10, TDP2, SMPD4, DMRT2, RCE1, PHF12, QTRT2, CES4A, DPP9, SPOP, CCND1, SFT2D2, C1QTNF1,
SMARCA5, KIAA0586, RARG, CPE, ZFYVE28, MRPS33, TSC2, NCMAP, BMPR1A, MIB1, CDC73, CLUL1, ZNF484, EFNB2, COIL, MARS1, NKTR, SLC35C1, PXDN, VPS26C, ZNF282, PPM1F, UPF1, DDX51, SLC40A1,
METAP1, BAD, MFSD12, RPS5, MEGF6, XRRA1, DSG2, NFE2L1, FNDC3A, CHRM4, AP2A1, ALG8, LRRC23, HEY2, GATD1, MEF2D, RMND1, PSMB3, HIBCH, CYB5A, DPH5, ARHGEF38, HACL2, PRELID1, DERA,
FAM53A, ZNF587, SEC22A, VPS37A, DRC11L, CC2D2B, IRAK1, COPE, POU2F3, PLXND1, MINK1, RPS6KL1, SNU13, ZNF747, SLC39A1, SPTLC1, KRAS, TMEM208, LHPP, NDUFS6, MYO15A, NCAPG, YKT6, GTF2E1, HSPBP1,
RBPJ, PPM1D, TMUB1, SLC7A6, MAP3K5, BRD2, TUBA1C, ABHD12B, MED21, RMDN3, RPL22, MAPK11, PSMA2, IMP3, ZFYVE16, FLNA, SBF1, EBAG9, LRRC8A, PISD, SEPTIN11, RHOG, GNPTAB, AP3B1, PGR,
SRP14, PIPOX, TPD52L2, NCBP2, NUDT1, POLI, DENND2B, PMEL, KHDRBS3, PCK2, CCAR1, FOXO3, GZF1, TMEM115, SPTLC2, ACACB, ELOVL2, RNF13, BAG5, RAB11FIP2, ANP32E, EHMT1, DUS3L, CRIP2, ZNF354A,
BICDL1, ADORA2A, PTDSS1, SSH3, SLC25A46, CP, JPT2, HP1BP3, SLC16A3, PTPRE, RNF6, RBM17, MRPS25, TBC1D28, STK17B, ZNF804B, CHMP4A, MARCHF6, LHFPL7, SLC39A7, ASAP3, DMXL1, TSPAN14, C19orf44, PDZD7,
PSPC1, MED27, SH2B3, ZNF629, DGKD, ANXA2, IGFALS, AGBL1, EBPL, PNP, TRIR, SCNN1A, TIMM21, IPO13, ARMCX3, PIERCE1, RUNDC3A, NR0B2, PMVK, PRMT1, RFLNA, FLAD1, CNBP, WARS1, CYC1,
HINFP, PIP5KL1, MCUB, CHML, RNF145, LRIF1, NF2, MPC1, RBSN, TPRA1, CHRNB4, STK40, TMED3, RTKN, RIOK2, TMC6, NDUFS3, TNRC6C, DYNC1H1, WDR19, CST6, HRK, CDK19, HNRNPK, BET1,
GNB1L, VIRMA, CHFR, JAK2, CYP20A1, ZP3, H2BC4, DNM1, SEMA3F, RNF103, SDHAF1, ANAPC11, SMARCD2, HIRA, CCDC112, RAPGEF1, TMEM210, CDC50B, PIK3IP1, MYLK, SLC37A2, KRABD3, PRR7, FAM76B, TMEM69,
LRTOMT, YY1, ERI1, ATP10D, WWC1, TRIB1, TPRG1L, AKT2, CEP250, PPWD1, FAM168A, ACYP1, PTP4A2, EP400P1, NDUFAF3, DNAJC5B, MPST, URGCP-MRPS24, EMC2, HR, FBXL16, TRIOBP, UBE2H, NPM1, FBXO33,
ESCO1, MAF1, TRAK1, GCGR, LRRC71, HIKESHI, ZNF526, LMCD1, STK26, POLR3K, MAFK, PTTG1IP, DOC2B, CCM2L, ATP11A, TTC7A, CCNO, DEPDC1B, AHI1, MAP4K1, MRPL50, PLEKHH3, PRR15L, FST, MRPL32,
SAMD11, UCHL5, NRSN2, ACTR3, UBC, PCDH1, BDP1, CXCR1, ABCF3, CLCF1, SOCS2, AKAP8, POLD4, DUSP12, SNAPC1, LRP5L, TXLNG, TKFC, TMED2, KCTD3, PRDX6, TRMT11, KLHL7, DIO1, HMGB2,
FECH, SIRT2, SPIN1, KRT9, SEMA5B, ZMYND19, CEP104, FBXO46, RNF113A, TMEM171, CYP3A43, AK2, NIPSNAP2, DLX4, CENPK, UBE3D, PWP1, RIMOC1, CERS6, SRRM2, EPCAM, PPIP5K2, RPL27A, KXD1, ASB15,
KDELR2, S100A16, USP10, TASOR2, ZNF491, METTL26, ACAD8, BOD1, IRF3, DRAM2, CUTC, ARMC5, SCD, HMG20A, RYK, RIN3, ZBED6, CPSF4L, BCL2L11, DALRD3, CDCA7L, CNOT4, VDR, PPP2R3B, ITGB5,
FXR1, CABLES2, CDK5R1, SHMT1, OSGIN1, SMPD1, TNRC6B, CHD1L, EDF1, KPNB1, RAB19, TOMM34, CTU2, KDM2B, TEX2, HSBP1, GLMN, AP1B1, ASCC1, TAX1BP3, ABAT, SF3B4, YIPF4, NCOA3, MAOA,
BICDL2, PNKP, BAMBI, CREB3L4, TYK2, KLF8, PAH, SELENOP, ITSN2, CCNB1IP1, WDR43, SYTL2, SFXN4, S100A11, CFAP61, KIAA0040, DARS2, MYADM, GSPT1, ACP1, ATXN1, IST1, GPR21, ABCC5, PCNA,
FAN1, ARRDC1, MICOS10, C17orf58, PPIA, KGD4, HSP90AA1, PDE8A, SCRIB, ADHFE1, CDH26, NR2F6, ASCC3, CFAP69, PRKCD, SKIL, PSMD9, ORC3, LOC730098, PLCG1, IMMP2L, RSBN1, UTP3, GADD45GIP1, H2BC15,
ZNF799, COA4, ZNF428, MRPL46, PLEKHG5, PIMREG, OLR1, LY6D, DSCAML1, COL5A1, CORO6, MZT2B, AK7, ALG10, RMI2, IPO4, LIAT1, DNAI4, PKD2L2, PEAK1, SDSL, TONSL, RFNG, TMEM86A, CLDN7,
DEAF1, MOK, URGCP, IGF1R, SDR16C5, F8, LCMT1, PKP2, PRPF38B, COL12A1, USP5, SLC25A25, AVPR1B, HOXA5, TNPO1, SNX17, RPS10, C2CD2L, RDH13, USP43, ZNF721, KMT2B, FGF8, FAHD2A, HSH2D,
RORC, SKA1, UBE2D2, RABL6, TICAM2, ZNF510, MDN1, APOA1, SLC25A5, ZNF786, STRADA, P2RY6, SLC25A16, UBE2V2, SENP7, HMOX2, MPRIP, STAU1, MAP3K1, GVQW3, AGAP3, PSENEN, CDK2, ERG28, YWHAQ,
THAP4, DHX58, CKLF-CMTM1, DYNLT2B, ST3GAL4, ZNF816, SEC22B, DENND1A, PLEKHS1, GRM4, PERP, ZBED4, VAX2, CHSY1, DNAH17, ZNF529, TBCA, INPP5K, ASF1B, SUFU, RBMX2, BZW2, PDXK, EIF5A, ATP6V0C,
AP1M1, CHMP4B, FASTKD4, WDR55, ATAD2B, RAP1GAP, ABR, TMPRSS2, PPP6R1, GPR160, GAMT, SULT1C2, UQCC6, NUBPL, NHERF2, TTLL12, DNAJB5, PSMD12, ANGEL2, POLD2, SH2D2A, CDC42EP1, IGSF3, SNRPA, SLC16A1,
ETFB, PIGQ, HSPA1B, CTF1, FBXO15, POLR2K, PARP9, ZBTB5, THAP1, CYB561D1, CHAT, CDT1, RABL3, TPMT, OBSL1, INVS, NUP88, CORO7, RAB3D, ETHE1, METAP1D, ATG16L2, HOXC4, PTGES3, LSR,
CDC34, CLDND1, CLEC16A, THEM6, KRT80, EXOSC5, AFG3L2, HNRNPUL1, HIP1R, FAM217B, TAGLN2, PLGRKT, FNTB, DCAF16, LMAN2L, ZNF408, CYB5R4, SYMPK, GABPA, NOL3, IER3, PARP6, RTCB, MTRF1L, PRDM10,
VPS72, LTA4H, SLC35D4, PPP1R10, NELFA, NKPD1, HS3ST3B1, CYSRT1, MYL12B, OSCP1, CLNS1A, DHRS3, PEX5, UBE2G1, DDX49, SIGIRR, GAPDH, EGFL7, MRM1, ANKS1A, C2CD2, MACROH2A1, LHX3, PPP1R8, TRAPPC8,
CBX1, SERGEF, ARB2A, ABHD17B, ZNF768, TUBA4A, PNMA1, THRB, MTERF4, C3orf38, HIPK1, PRUNE2, SGCA, LBHD1, GCH1, SGO1, ADIPOR1, ZNF549, SLC19A3, POLR3B, ABHD10, PABIR1, PUDP, MRPL20, EDEM1,
FKBP4, UBXN7, CELF1, ATP8B1, USP40, AP5S1, TTC39A, LIG4, SOX6, MKKS, SACK1A, UBQLN4, TSC1, ATXN7L2, HLA-B, SPATS2, OTUB1, ITGAE, KRT15, WDR45, PGAM1, KCTD21, EDEM2, ADSS1, IQCB1,
SEPSECS, ZNF446, AKIRIN2, ACSF3, ALDH3A2, SOS1, SCFD1, RPGRIP1L, PIK3CA, NABP2, CCDC57, TACC2, STMN3, VCL, SYBU, CITED2, ADGRF3, SMIM20, PPIB, BBC3, DYNLT1, F13A1, INTS14, SEC22C, LARGE2,
SPEN, UNC79, MRPL12, ERI2, UPF2, NBR1, FLYWCH1, ZNF600, C8orf76, ANXA9, NUP155, PYCR3, FRMD5, PITPNM2, RAPGEF6, POLD1, ZNF700, LCOR, CHKB, VAV3, NOSIP, ARHGAP26, SRI, CAMK2N1, GNPTG,
ATP6V1D, GUSB, ZNF546, MTG2, NUDT5, FAM168B, IMMT, KIF2A, P3H1, SLF2, UNC50, ZBED8, ATP10A, TIMM9, CYP1B1, SLC16A6, KCTD1, MBD6, NIM1K, ACSS2, NDUFAF5, PDIA6, S100A4, ETV5, SLC30A5,
PSMC3, HUS1, SSUH2, TMEM167B, TMPRSS9, SERPINB1, COQ7, ADGRV1, ARHGDIA, CACNA1H, IRF6, ODR4, TTYH1, DDR1, SWT1, ZNF10, SERTAD2, MZT1, COX8A, RAD54L, PROSER2, LNX2, MARS2, ATP1B1, MYT1,
IGHD3-9, TTLL4, SCO1, ZNF223, PA2G4, CKAP5, ZNF7, MRNIP, NUP214, TUBG1, GPR108, ICA1, SMTN, SHBG, VPS9D1, MRPL11, OXR1, BBOF1, SRRD, GET1, SETX, TMEM117, SSPN, SPAG1, RAB22A,
SLC49A3, ARID4A, SLC25A6, ZNF319, SCFD2, AMPD2, RARA, RPL18, MRPS35, PALM2AKAP2, SMTNL2, BOLA1, PEX14, PSME3, METTL2B, IL20RA, POMP, DYNC2I2, INKA2, MCRIP2, ABHD12, IGLJ4, FUOM, ZDHHC12, FAM151B,
SLC48A1, NUCB1, GET3, PI4K2B, EXOSC6, DDX23, GNG13, UBXN2A, ASAH1, LNPK, UVSSA, MYLIP, TGFA, MYEOV, FBXO7, GMNN, KIAA0513, ADPRM, FABP5, SAE1, IRX4, SLC44A1, TMEM87A, ZFP1, CEP350,
CDKN2AIP, MRPL49, TMEM41B, ZNF230, FBXL8, GRTP1, SNX12, RICTOR, APH1A, MUC1, CDNF, ETV6, SIX2, TOP2B, ARFIP2, MTIF2, ACOT6, NRIP1, BOD1L1, BTD, RPS21, EGLN1, RNFT1, TRAPPC3, AP5B1,
ATL2, P2RX7, PYGB, SRXN1, ASTN2, PPM1H, PDK4, SPRED3, CYP4F11, RHNO1, FOXK2, HSPB8, TDG, INTS1, METTL17, SLC39A4, FBRS, CMBL, HCFC1R1, HNRNPL, LARP1B, NDUFV1, BFSP2, CTSA, CPM,
TFPT, ACTG1, NIPAL1, PHF5A, SEC14L1, B3GALNT2, LMNA, CCM2, ZDHHC14, PLEKHB2, PICALM, PNPLA1, RIGI, CDK5RAP2, SNRPA1, DNAL1, ZNF821, MZT2A, TAF11, ARRDC2, R3HDM2, MTNAP1, MTRES1, ATP5MC2, CYP46A1,
LARS1, YPEL5, EMG1, EEF2, FOXA3, HINT1, CRACDL, RAF1, CENATAC, CALM2, CCNI, CHMP7, DTWD1, FDX2, CCDC192, ZNF233, NUP62CL, C5orf34, PPAN, WNK1, FARP2, DENND10, LAMA5, CYP2U1, RRN3,
NEMP2, MAGOH, HAX1, MRPS28, SRRM5, NAP1L4, RAB26, HES1, PSMA5, U2SURP, MRPS11, PTGR1, PAIP1, NHLRC3, SSTR2, RNF8, ZNF565, TTBK2, DAP3, FBXO4, ATP5F1EP2, LTBR, TOP3A, ZNF488, ABCB7,
ZGRF1, SULT2B1, TTC1, TIGD4, GID4, INSYN1, CSTB, CDIPT, EFCAB10, SYS1-DBNDD2, HMGN1, ACAD9, MRTFA, ZNF425, EIF2B4, SEC61A1, RBM42, FGFR4, TBC1D2B, IRX3, MYO9A, C2orf92, CKS2, HSPH1, VAMP1,
MTFR2, PTRH2, UBAC1, SHARPIN, COX6A1, DISP3, ACOT7, ATXN7L1, NGLY1, FMC1, RNF207, UAP1, DEGS2, TK1, IFT27, MRFAP1, PDE3B, ZNF487, NEDD4L, TMEM245, ANKRA2, RGL2, ZNF646, DNAJC5, SLC4A7,
NDUFA8, PARD3, RNF157, MLPH, TMEM222, MEPCE, SIVA1, RPAP2, TXNDC15, HECTD1, SEC14L2, PHF10, POP1, UNC45A, DYNLT2, SLC46A2, ESS2, PTMA, PAQR4, TRIM52, ARSG, CCDC183, RAD52, RPL13, CKS1B,
WNT4, OS9, IZUMO1, ZNF586, LPIN3, MOCS2, WRAP53, MCAM, UBXN4, ACIN1, COA7, MRPL44, SLC60A2, TTLL9, RBM28, MALSU1, SNAI1, DDB2, CWC15, DESI2, YLPM1, CCNG2, ATP6V1C1, BTBD18, PLA2G6,
TMEM126B, NDUFS2, PLEKHJ1, UQCC4, NUDT4B, RALGPS1, MAST4, RPH3AL, HGS, GLMP, PLK2, MTUS1, SMG7, CCDC87, UGT2B11, QSOX1, SRFBP1, SPIRE2, AASS, SNX27, ARID3A, ZNF165, PLEKHG6, PPP1R12A, ADGRL1,
SCAMP4, EPS8L2, ZNF500, ORMDL3, RRAS, NUP107, RPAP3, SCNN1D, CHRNA4, SLC35E1, KIF20A, ATP2B1, RRP1B, ISY1, ZNF395, DGAT2, MCF2L2, CENPL, BCAS1, NR4A3, RAD18, SQOR, FERMT2, PPP3CA, GDPD1,
PLD1, EID1, PARP4, OXSM, NMT1, AREG, MREG, PLCH2, KDM6B, PRKRIP1, CIB2, DNAJC8, RUSF1, PTK2, CTSV, ITPKC, TMEM52B, FAM81A, SYK, MRPL38, MAP2K1, PKM, STRN3, DBF4, NEMP1,
WDR33, DNAJC21, SBNO1, TBC1D8, FCHO2, CREB3L2, PRMT9, PNPLA8, MMD, EXOC8, GAR1, KCNE1, IK, PRKDC, MROH7, TMEM18, CUL9, AK6, DPM1, SCARA5, LPAR2, ATE1, PKMYT1, CCDC159, C11orf52,
CGREF1, ZFAND4, LY6E, TM7SF2, SMAD2, CIB1, ATP6V1C2, TRMT61A, MPZL2, SGF29, PIK3R1, UGCG, TP53I11, CFAP119, RPL14, TMEM150A, SLC9A6, MADD, STX16, RAB5C, HES4, ZNF224, SGK3, RAD51AP2, KCNIP4,
EEA1, SPRYD3, NOL4L, YY1AP1, TMEM127, FZD5, SLTM, STX12, ZCWPW1, TMEM232, TNIK, MXI1, DPF1, AADAT, MEMO1, STX2, LTC4S, STEEP1, ZNF235, AP3B2, BCAS4, GAL, SARS1, OR4D11, SECTM1,
MYL6B, TOX4, TUBB, EEF1AKMT3, TBC1D31, TAX1BP1, LRFN4, ITGB8, MMUT, DDX18, TRMT112, VPS4A, ATG9B, ITPR2, TMEM9B, FRMD4B, TAB1, AIFM2, ACOX3, ANKRD46, GLYR1, CDH1, GAPVD1, CERS2, ZNG1C,
LRRC14, SLC27A4, GFM1, LRRC15, SPECC1L, JSRP1, FPGS, TNKS2, SENP8, STRA6, CAT, VASH1, PLXDC1, KRT23, ANAPC13, SPHK1, NPW, SLC28A1, CDKN2C, RPRD1B, RNASET2, EIF3J, CLDN3, HEXA, MED11,
CIDEB, SLC3A2, CCDC117, N4BP2L2, CYP26B1, SLC37A1, MAB21L3, FTCDNL1, EIF4EBP2, M6PR, SDHA, KDM4A, RALGAPB, FAM3A, TMC8, LPCAT3, BYSL, PHLDB3, LRATD1, AQP11, PGM2L1, PCM1, LAMTOR2, UCKL1, TMEM121,
MACROD1, SYNGR2, C12orf76, ZNF568, USP25, ELMOD3, LSM2, ADCY4, SKIC8, SLC52A2, BAP1, TANC1, QDPR, FILIP1L, BRPF1, PFKFB2, PSMD2, TMEM98, MRGBP, BCL11B, MEIG1, APBB3, TPRKB, GMCL1, ARPC5,
PRXL2B, SMARCAL1, TSHB, PHLDA2, NECAB3, PPM1K, DRC3, PSEN2, CXorf58, DDIAS, PIK3C2B, RAB5IF, CRISPLD2, DOK7, SIAE, MYO15B, SLC26A6, SEPTIN9, AMN1, VWA3B, CEPT1, ZNF146, KANK1, BRSK2, RPL9,
CENPT, ERCC2, DAB2IP, BAIAP2L2, ODC1, KIFBP, ZNF112, TMEM198, LAMB1, LRTM2, LTO1, MPND, ADAP1, CNNM4, C7orf57, ILF3, GIN1, NUCB2, ARHGEF19, STK25, TTLL11, RAB6C, GCN1, SAMD4B, TRIM31,
EEPD1, ARL16, BLCAP, C5AR2, MAPK8, DRC4, FCRLB, AKAP10, PCDHAC1, PEX19, CAPZA2, FXYD4, ALOXE3, CYP4V2, NDUFS7, ADGRE5, DUSP23, ATM, RNF44, SLC25A12, MRPL43, CAPS2, NMRAL1, ANO10, GAS6,
HK1, TRBV7-3, HID1, MPV17L2, CYTH3, PCYT1A, SCNN1G, INPPL1, PRM3, TOM1L1, RNF144B, ALPL, STYX, SSPOP, FHL2, EIF2AK4, CHAF1A, ADH5, KAT6B, STX4, PPP1R13B, CD55, NDRG4, ARMH3, SGK1,
ARF6, THOC5, TMED9, TMEM184A, CATSPERG, PGS1, ARSK, CDKN1B, EIF3M, GPNMB, ANKRD34A, NAMPT, AP4M1, C1QTNF6, NFKBIZ, COTL1, LGALS3, RERE, C19orf33, MRFAP1L1, SLC7A5, COL6A1, TIMM10B, WDR1, BTBD1,
NCOA2, REV1, YIPF5, TTLL5, GRWD1, WDR45B, TBK1, LIME1, NPRL3, ZNF76, AP4S1, SKIC2, FAM107B, ZNF33A, PHOSPHO1, PLSCR3, ARFGAP1, ZBTB10, CALM1, ACAD10, BIRC3, STIP1, ITGA3, RBBP4, NHLRC1,
WDR91, DCLK2, ABHD18, TTC39C, IFT22, PGP, ZNF268, FUCA2, NDUFV2, FAM9B, SELENOH, ZNF514, GLA, CTNS, CLPSL2, DCTN5, RBM4B, REPS2, PAAT, EIF1, TPX2, KLF13, CUL3, LRIG1, INTS4,
MYL12A, HAPLN2, EGR1, TET3, BFSP1, RBKS, MCMBP, ARRDC3, INF2, GLIS3, EIF2A, TGFBI, FBXL17, VAT1, RASD1, TUSC2, TNIP2, SH2D3C, TMEM94, RUVBL1, HMBS, FRMD8, MACC1, TLE6, RNF222,
JPT1, ARHGEF16, PHLPP2, PCED1B, ARHGEF6, CYRIB, ID3, PDE7A, PRKAG1, MRPS27, BMP1, BACE1, IGHA1, MIF, C3, CYP27A1, TMEM161A, TRIP4, DLGAP4, MTIF3, SZRD1, ZC3H7A, TRMT5, CCDC86, EIF2S2,
TMEM67, PRKCH, PRDM9, TLE3, FAM135B, SNX4, NDUFB10, ZMYM6, UBAP2L, SPEG, WARS2, ABRAXAS2, MISP, RPS18, CTSD, NOC4L, PCGF2, CCDC59, COX4I1, MRPS18C, GTF3C1, PER1, TOP6BL, ADK, CPTP,
SYT12, ITPK1, CLSTN1, GRIK4, SERP1, SMIM10L2A, ZNF823, CEACAM1, GSTO1, LPIN1, DUSP5, ZFP14, GUCD1, TMEM131L, OVOL2, ECPAS, UEVLD, CASTOR1, BIRC6, ARHGEF7, ARMC7, PDS5A, RGP1, MAG, ZCCHC24,
PHC2, MYBPC1, H3C1, CYCS, CD36, RTL8C, GATA6, MFF, PIGW, MON1B, PRELID3B, SUCLA2, DCAF13, MED9, ATXN3, DMWD, ST6GALNAC4, TRBJ1-6, SCUBE2, SRSF5, ALDH3B1, DAGLB, ARHGAP23, MNT, PRDX2,
ANKRD26, DESI1, ZFAND1, ALG5, MIR9-1HG, RRP8, TSPAN18, PRKAR1A, ZNF354B, ZC3H4, COL16A1, RPS6KB2, WFIKKN1, MAMDC4, RAB14, ZMYND11, ZNF232, BAX, SAP18, ZDHHC11, THOP1, TGFB3, TRIM29, CYB561, SPPL3,
DENR, HDAC4, TAFAZZIN, EPHB2, RTKN2, NEURL2, PDHX, HSPB1, AP3D1, SERBP1, FNBP4, IGSF9, PGK1, C11orf24, RPP25L, FAHD1, SCO2, LDLR, PCBP2, KBTBD2, PTPN18, ZNF45, GPN3, BLOC1S3, ATP6V1H,
KLHL38, GLCCI1, NOC2L, NAA35, ABCC8, ATP5MC1, ACVR1C, MYO6, SERINC2, TH, LRRFIP1, LATS2, USP12, ENO3, GPC1, KANSL3, NRCAM, MCF2L, NSL1, ELF1, LYRM9, POP4, DAD1, DDIT3, ZNRF1,
RPE, MACIR, DQX1, TBC1D23, NDUFC1, MPHOSPH6, SMARCC2, GTF2H3, LMAN2, TRIT1, HSDL2, ATG9A, AMD1, ACSF2, FAM13A, FAM32A, AKNAD1, FBLIM1, SH3RF1, PRSS22, BCCIP, THAP12, SRGAP3, CUEDC1, PLEKHA3,
NTNG2, ASNSD1, ATP6V0D1, CLMB, DHFR2, GSDMD, IER5, GPHRB, ANKDD1A, RPL31, IGSF5, HCFC2, GPATCH8, MYO18A, TMEM184C, TP53INP1, DLG3, PUF60, MLST8, DCAF4, DNMT3A, CHD9, MAPKAPK2, GGT6, UBE2E2,
PHKG2, OTUD4, EOLA1, SKA3, MGAT5B, TRBV7-2, USP3, NIBAN2, PPP5C, C16orf95, RFXAP, CEP135, UBAC2, EGFL8, KDM2A, SERPINA1, ACOX1, ZFYVE1, IGFBP3, COL18A1, ZNF41, NIFK, PACSIN2, DYNC2I1, TZMP1,
TMEM26, ANXA3, GCLM, VWDE, TMEM87B, REL, OVOL1, SVBP, ZNF639, TMEM144, FXR2, MED24, BBIP1, POR, SLC25A22, GALNT12, MAPK9, CYP2R1, NIT1, SF3A3, RFWD3, TPR, PIWIL4, BIN1, ISCA1,
STAG1, ZC3H3, METTL2A, CSNK1A1, SELENOS, ANKRD37, GATAD2A, MAZ, FSCN2, RAD51D, AP3M1, ARC, ECE1, ZNF322, RRBP1, ENOX2, HDGF, STK4, KRABD2, TCTA, PHF21B, COA8, IL23A, VMA12, LPCAT1,
CELF6, PAX9, AP2M1, KATNIP, MICALL1, RASSF1, FDXR, ZER1, DECR2, CARHSP1, SLC33A2, NTMT1, MTFR1, LIN54, DIMT1, AKAP9, SPATA2, OPA1, ANKRD2, NDUFV3, SCGB1D2, PNN, EPHB3, SLCO2B1, CTPS2,
DNAJC19, RBX1, LDHA, GGNBP2, TBC1D9B, C17orf67, KCNN4, CPLANE2, AFTPH, SYAP1, AIMP2, RPL13A, HEXIM1, TRMO, ADAD2, SLC34A1, ATG14, GRIP2, RPP38, NDUFB11, DENND11, SLC12A7, CXorf38, ZDHHC1, THRSP,
EIF5B, TMEM40, TRIM41, FMO1, EPHA3, CILP2, MCM7, PI4K2A, EIF2AK1, ZNF226, WDR90, SEMA6C, BRCC3, ITGA5, PLXNB2, EFEMP2, PON3, TIMM8B, ZNF624, MSH6, RNF34, POU2AF3, PNPLA6, GRB7, JARID2,
CDAN1, TMEM91, RHOC, CSRNP2, MT2A, NAPA, HCN2, SLC12A5, DUSP3, MARK4, TNK2, TXNRD2, PNPLA7, AUH, KDM3A, DBNDD1, IER3IP1, VEPH1, TESMIN, MICOS10-NBL1, MMAB, LSS, CTDSPL2, WNT16, MRPL41,
ING1, STX10, ARRDC4, SLCO3A1, HRAS, CNOT2, PARD6B, PPDPF, PRTG, SOHLH1, PPP3R1, SERINC1, TXNIP, CXXC5, CTNND1, COMTD1, UCP2, GLOD4, TLCD1, LRRN2, BLTP2, HSDL1, HEMK1, SLC27A2, CHMP5,
C3orf70, SLC43A2, SDHAF2, ZKSCAN1, RIBC1, LYPLA1, RGL1, ATP5PO, TRAPPC6A, ARL8B, STS, EYA3, CCN5, CCDC191, GPR37, DNAJA3, RPS13, GABARAPL1, WBP2, CYP4B1, HLA-C, GFUS, MGAT1, RSBN1L, ERP44,
CLINT1, SQLE, MYOF, CD81, CENPX, SYNE2, ZNF627, IL6R, KIF16B, PUM3, SHANK2, PJA2, ANKRD40, SUN2, TWF1, UQCRC2, TMEM186, SPTY2D1, WDTC1, MCM4, ZNF14, MRPS31, MBD4, NOXO1, DCAF11,
CPPED1, UBE2Z, TMEM167A, EMC3, ZBED11, SOX13, PELI3, PNRC1, ATP2A2, ADIRF, CLSTN3, RPL36, MYD88, ARL4A, UQCC1, PTPN3, GTPBP3, CYTH4, NDUFA9, CLP1, SYNGR3, ABCG2, UBALD2, CHCHD10, HEXD,
VDAC2, JRK, LRRC61, CNTROB, NMNAT3, GUK1, CENPI, SPAST, ING3, IQSEC3, B3GALNT1, MED13, MYZAP, SELENOI, TCTN1, CACUL1, FOXP1, CEP70, NCOR2, BLOC1S1, CDKN2D, ERLN, CCNT1, LAD1, DNAJA2,
FGGY, ATP6V1B1, METTL25, GDE1, AAAS, SELENOW, PLEC, ZG16B, ERBB3, SERPINA11, NHP2, TRAPPC9, SPRY1, SNRPE, DNAJB9, ZNF641, UNK, MB, VPS26A, KHDRBS1, UTP15, DYSF, WIPI2, ODAD2, LHFPL2,
NADSYN1, CDKL3, DNASE1, MYH9, TFR2, ACSM3, CREG2, PEAR1, CD34, ACCS, LRP3, SNED1, RPS6KA1, SLC38A1, WASHC5, KIF4A, AOC1, SEC14L5, MED12, KRT79, CHTF18, TENT4A, KHK, PIR, AMZ1,
CNGA4, MTERF2, IFRD1, THAP11, SACK1H, EIF3B, ART4, CAPN12, MSX2, BORA, GPRC5A, LYRM1, COA5, DCAF15, RHBDD2, ANKRD11, TRAPPC13, STAP2, CPEB2, PRR25, KMT5A, DCX, CLSPN, CELF5, TMEM97,
ITGAM, ANGPTL6, SPAG4, RNFT2, ABCA2, TMX4, LOXL1, EPG5, USP28, CDC42BPB, ERVK3-1, CRPPA, RASSF4, TRIM14, DONSON, E2F3, ALOX15, POFUT2, AHCYL1, SMUG1, CCNA1, ZNF48, ORMDL1, FKBP3, CCT3,
CRIPAK, MGAT5, MIF4GD, DGKE, CD70, CHD2, PDE4DIP, RGL3, ZNF554, REXO5, ALDH3B2, RPS15A, WDR4, RAB6A, FGF9, MED31, CLCN4, SLC35B1, MAPK6, MAP7, NSMCE1, SUZ12, TIGD1, CYB5D2, RPS6KA2,
OCIAD1, SH2B1, IL17C, MAST1, TYSND1, GARRE1, POP5, CDK17, DNAAF3, TMEM132E, SPMIP10, ZNF251, ANKFN1, DAGLA, RAD54B, GPBP1, ARFRP1, ELF3, CIAO1, PKP3, WAS, TPPP3, UBXN1, TIGD5, DNASE1L1,
RCC1, GRAMD2A, ATP8B3, SENP6, APC2, ARL1, LRRC28, VCF1, PSAP, VPS13C, SULF1, VHL, CFAP45, RBL1, THADA, NUDT3, F2RL1, DENND4C, CDK2AP2, CCDC77, ABHD5, FAM110C, FSD1, TXNDC11, RIPOR3,
KLHL27, SLC25A21, ZNRF3, DRC9, PHB2, CAST, S100A10, FUNDC2, STAT6, KCNK5, CLPP, RAB18, SPATC1, AGPAT1, CLTCL1, CREM, HSF1, C1GALT1C1, SORBS1, PHLPP1, DCAF6, CCDC88B, CTSH, ZNF225, BAZ2A,
LAMTOR4, DDAH2, MIDEAS, C3orf52, PPP1R11, OSCAR, STK10, DFFA, TGM2, CDPF1, NT5DC1, PCNX3, VMA21, JAK1, NELFE, BCL9, MAFA, NRAS, KLHL28, TLL2, ACER2, ERBB2, TDRD5, TMPRSS4, GLIPR1L2,
EHD4, PRKD2, XPNPEP1, CTDP1, TSLIG3C, UNC5A, PLIN2, PPP1R12C, UBXN11, ZNF324, RUFY1, TIPARP, VARS2, THBS4, SDE2, ZC3H14, POLK, AXIN1, SMIM10L2B, CHURC1, KDM4B, ME3, SMIM13, CAND1, KRT13,
YTHDC1, CPSF7, P2RY2, NEB, FAM219B, MICAL2, LETMD1, LIMCH1, ESRRG, SLC2A4, PNRC2, INTS7, CNGB1, MEX3B, C15orf61, YJU2B, NR4A1, POM121C, BCKDHA, SF3B6, TBC1D10A, RADIL, GPD2, TAFA5, KDM1B,
TNFAIP1, PFKFB3, FBXO34, DYNLRB2, MAPK15, WDR59, SOCS4, SEPTIN1, CCNT2, ARAP2, MTCH2, AOX1, PIDD1, ZBTB41, PSMD6, F12, ANAPC5, GNB2, HYOU1, TES, DAP, PRKACA, ENKD1, ZNF331, ARPC1B,
LIFR, RSPH14, CFAP90, GALE, FOXF1, ARFGEF2, DENND4A, TMPRSS13, ZNF862, TNS3, PRR15, ALDH1A2, PIGL, MICAL1, EIF3D, TTC7B, OTOF, HILPDA, EIF1AX, RFC3, CREBBP, MIS12, PITPNC1, PSMB7, RASIP1,
POLR2B, GID8, SLC6A6, SYNRG, ZNF530, MANEAL, TRAF4, PAAF1, NEURL4, RSAD1, SRSF2, PCK1, CCNQ, HLA-DMA, PRELID2, ENKUR, STRADB, NMRK1, STK3, PAK2, DES, ARHGAP4, VWA3A, SLF1, GOLGA1,
SPNS2, CXCL8, PARL, PIK3R2, GOPC, COMMD9, LOXL4, FADS2, HPS3, STAT1, RFESD, TRMT61B, RBBP6, RNF141, HOOK2, RAE1, PNPLA2, GHITM, TJP1, SP1, CA8, MVB12B, UPF3A, QSOX2, FUNDC1,
SHLD3, PITPNB, WNT1, CCDC174, AHCYL2, WDR12, DNMBP, CAPN8, TMED1, TMEM39A, KLC1, EXD3, ACER1, KICS2, AACS, NOPCHAP1, EML3, GRIN1, LARGE1, ZSWIM8, FCMR, ATP2B4, NRXN2, RGS19, RGN,
ATP5F1D, CDK11A, UFSP2, UBE2V1, NNMT, NDST2, CNOT11, NDC1, PLA2G4B, SAPCD2, LRRC37A3, SLC66A1, TSPAN1, MAP3K9, P2RX4, ATG5, CFAP410, NIPAL2, MED26, CRY1, ZBTB45, NT5E, TOGARAM1, MED28, POLR2H,
CARD10, APOL1, IGHD3-10, KBTBD6, HPCAL1, NDUFB9, HMG20B, STXBP2, CISD1, ZNF23, DDX27, RASSF10, GPR39, TBC1D4, AKAP17A, HINT3, PRRG4, ZNF143, CCDC116, ATXN2L, TLE1, WTAP, CREBL2, TFPI2, ZFYVE21,
ATP6V1B2, KARS1, SYNGAP1, TMED7, CCDC92, RBM20, ZNF321P, NKAIN4, MAP3K8, KIF27, ZNF497, GLT8D2, COMMD3, H2AC21, MRPL45, NR1H3, ATP5F1E, MAT2A, VRK1, THUMPD3, ATOSB, RNF227, JUND, VWA5B2, CEP57,
DCAF12, THSD4, NOP14, ZNF775, RIPK1, ARFGEF3, ZRANB3, PRPF3, CHAD, RANGAP1, SLC7A2, APEH, ZNF571, DUSP10, DAPK1, C4orf46, CPEB4, DDX3X, LYZ, MICU2, PGAM5, KRT7, SNW1, DNAJC14, PLEKHA8,
IFT38, ZSCAN18, SLC22A11, SKAP2, CXCR4, DYRK3, AMOTL2, LSM4, ZNF174, RPL37A, CLVS1, RFC5, HIGD2A, DFFB, RBL2, MED15, PRMT3, MAFF, ARHGAP22, ERG, ACADM, FAM241B, NUDT9, ARID3B, CLMP,
OSR2, KLHDC8A, PYM1, ZNF398, NPEPL1, MAP1A, MTPN, TRIM27, PLIN3, ATP6V1E1, XRCC1, CCDC186, HEG1, ADCY10, SREBF1, TICAM1, COMT, IFT20, C1orf216, NUP93, RHOBTB3, GET4, BAIAP2, CAPN10, LRG1,
SPPL2A, TEP1, BCDIN3D, CAPN7, SAP30, CNTRL, ULK4, CLDN4, GOLPH3L, IKZF2, NUDT7, GNA13, USP22, DHX33, ZNF292, FLOT1, EDN3, EEF1D, COQ2, CBY1, ATG7, FBXW2, ZBTB42, TIMM50, CARINH,
SMIM14, PREPL, KIF11, FNIP1, C17orf100, RASGEF1C, NONO, MVB12A, COMMD6
